Organism: Homo sapiens
Source: Harmonizome dataset Pathway Commons Protein-Protein Interactions
Set type: interacting protein
Association: protein-protein associations from low-throughput or high-throughput protein-protein interaction data
Measurement: association by data aggregation

Genes (1978):
LYAR, SRSF10, RNH1, NAPA, SSB, MCM6, ARPC3, NCOA7, RAB21, ATXN2L, DHX30, LRPPRC, COPZ1, ESD, GRWD1, HSD17B12, PPP1R9B, MYL6, EIF4G1, RINT1, GATAD2A, HPRT1, ATP6V1E1, BAG2, PRAF2,
RPS21, SATB1, TPI1, STX3, ACTBL2, GSDME, LETM1, UBE3C, USP36, MYO7B, BOLA2, CHD5, PCMT1, STRAP, PKN2, H3C2, ETF1, SF3B1, SEC24C, ANKRD52, SLC25A22, ACADM, SLC25A1, NUP153, RBMXL2,
SMARCA2, HADHA, RPL18A, EFTUD2, CYB5R3, PMVK, KLC4, ANXA9, AK2, ACTB, FANCD2, FHOD1, HNRNPL, COA6, RPS6, TAF1C, PRPF8, MAPK7, SRRM2, SCO2, TCF3, MYO9B, POLDIP2, NUDT21, FLNB,
RPS27, INTS12, PFKP, IMMT, DOCK2, MRPS23, TUBB3, SNPH, H2BC7, ENO2, SRSF5, STX18, MDH2, SCAMP2, AURKA, HACD3, HLA-B, HBS1L, HSPA12A, CSTB, TXN, TRIM28, PARK7, MTHFD2, SDF4,
VCAM1, RFC5, RRP12, SYNCRIP, LDHA, AKT1S1, EIF2D, HSD17B10, RPA3, KRT2, PDXK, CHCHD3, SUGT1, CDC16, EEF1A1, PHB1, EEF1A2, MSN, VPS36, RORC, RARS1, EIF4E, TUBB4A, SLC25A12, PIK3R4,
LAGE3, MVP, ZNF8, ANKHD1, WASHC2A, CCT2, OSBP, RPL28, PPP1CB, SUZ12, NR2F2, RAB13, LRP10, RAB33B, CAPZB, CASK, OSGEP, ZWINT, NACC1, NIP7, MBD3L2, SRSF6, STXBP3, FAU, ZNF16,
TRUB1, COPA, CNPY3, PHF21A, HSPA8, TRAPPC3, CCT4, DMAP1, TEC, RAB1B, RAB6A, ACP2, TTC9C, INTS1, ALKBH7, COPG2, SLC25A3, PRKCI, PPP2R5C, TARDBP, SSR3, AP3D1, PARVB, PLEC, IPO7,
ARID4A, VPS26A, HNRNPA1, PBRM1, RPL7, SAP30L, IARS1, ILK, NTPCR, H2BC14, CHP1, VTI1A, SRP19, GNB4, RPL27A, TUBB4B, NDC80, POLR1A, SNW1, FERMT3, KRT9, SNAI1, SF3A3, RPS6KA5, PIN1,
CHAF1B, RPL7A, DYNC1I2, TIMM13, TFG, BAZ1A, NDUFA5, XRN1, CTNNB1, PSMC4, MORF4L1, RPS10, DDX39B, CKAP5, POP1, IGF2BP3, ACOT8, RIMS1, PLA2G4B, RPS6KA4, IGF2R, BZW1, MTOR, EHMT2, RPS14,
PFKM, BUB1, TRAPPC4, HNRNPH3, RHBDD2, ERLIN2, RPA2, IQGAP2, PLEKHH1, C18orf32, THOC1, SLC25A11, PRMT5, POFUT2, IDH3G, EIF2S3, TTLL12, TWIST1, ATP1A2, ADNP, SMARCA5, CBFA2T2, TRIP12, CBX3, NCAPG,
POLD1, SNRPG, NSUN2, TMEM33, TLN1, BLVRB, ASPH, SPTLC1, STMN1, CLP1, ACOT11, RAC1, CSNK1A1, USE1, DAZAP1, KIF2A, UBE2Q1, C1QBP, VBP1, AFDN, CDKN2AIP, VPS33B, BEND3, NR4A1, CORO1C,
RABEP1, LDLRAP1, AP2B1, TMPO, DDX19A, EPS8L2, VDAC2, SMARCC2, HLTF, DOCK5, ARSB, IQGAP3, RAB43, SQSTM1, TBP, DIAPH1, RRAS2, SCRIB, EPRS1, RCC1, AMPD1, CSNK2B, HMGB1, IFIH1, STAT5B,
RPL7L1, MRPS22, GNB1L, PLEK2, ADAMTSL4, RABL3, AURKB, PSMB5, PNN, GTF2I, FLOT1, SPTBN1, TARS1, DIAPH3, TDP1, CAD, RPL36, DPF2, PES1, DNAAF4, NRAS, ZMYM3, RPS3A, AARS1, RACGAP1,
ADNP2, KRT5, ARF5, RPL22, MYO1B, HSPH1, FAT1, FAF2, SSBP4, RPL38, GCN1, MRPL43, ARF1, KHDRBS1, RFC3, JUP, ASNS, RFC2, HNRNPF, DDX1, LONP1, BCAS2, HLA-C, ESYT1, VPS33A,
UBA52, SRP14, RNMT, UHRF1, KIF4A, DOCK6, NUCLEOLIN, RUVBL1, PSMC3, HBZ, YTHDC2, RHEB, RANBP2, MLH1, ACTN4, APPL1, EXOC3, PDHB, RPL36A, TIMM23, STAT2, CNN3, TCERG1, RAP1B, SCAMP1,
PDCD6IP, PTGES3, KRT18, HSP90AB1, MIER1, RPL8, DYNC1LI2, BYSL, NELFB, RBM4, EXOC4, NDUFS1, IDH3B, MOSPD2, EXOC1, EIF2B1, HTT, GOLGA7, MTA1, VPS16, ATP6V1B2, RPLP0, H2AZ2, THOC6, AP1G1,
ACTR2, SUDS3, PSMA1, SLC25A13, TPR, FLCN, MAP2K3, NSL1, PAXIP1, GANAB, H3C15, TUBA1C, NSF, TAOK1, QARS, SLC25A4, METTL13, TRERF1, EIF3G, ULK3, DTNA, EIF3C, KYAT3, RBM14, STUB1,
TCP1, FANCI, ERLIN1, TJP1, RPL14, CBX1, PITPNA, PFKL, ANLN, HTR4, CCT8, VTA1, RPL12, CPSF2, SEL1L, SNRPD1, SYMPK, LMNB1, MACROH2A1, STAMBPL1, PLK1, RANBP1, RPL15, EIF2B5, IFRD2,
ASAH1, SEC24B, MCPH1, PDIA6, ANXA5, ANKRD11, TALDO1, MLKL, PTBP1, HGS, CHMP1A, APRT, SLK, EIF4A3, PSMD4, BRI3BP, ABCE1, LYPLAL1, PFDN5, NOTCH1, DNMBP, RBM3, RAB18, CHAMP1, NDUFS2,
BAZ1B, EHD1, EPS15L1, HNRNPD, RBM10, MIER3, ZNF281, ATP6V1A, PSMA6, PELO, MYL12B, ENO1, PSMC6, HP1BP3, KIDINS220, AFG2A, SNX12, ZNF687, HNRNPM, SUPT16H, GPRC5A, STOML2, EIF2B4, STEAP3, ZFYVE1,
RAVER1, RIOK1, GAR1, PICALM, MAPK3, PLRG1, VPS35, VAMP8, TIA1, TRAP1, RPL29, MSH6, MYO1C, KRT14, VIM, TOX4, EIF4H, DAP3, MYH10, RPL35, MIER2, PSMB4, TLN2, EPS15, DCTN3,
VAPA, NAB2, ZNF670, CCT3, RPS28, USH1C, DDB1, PCM1, IK, PCF11, ATP5PO, ROCK2, RTCB, TBL3, SNU13, GSPT1, PFDN2, PPP1CA, PDHA1, BANF1, PPP1R7, ARFGEF2, PAFAH1B3, SNRNP70, TOP2B,
OAT, TAF1D, DDX39A, NCAPD2, DNAJA4, FBXW7, KIFC1, COMMD3, RBM39, HBE1, EIF3B, BIN1, IKZF3, ACAP2, MYO18A, CBX5, YARS1, UCHL5, DHX16, RPL3, GART, FMR1, PHGDH, PARVA, CCND1,
ESYT2, RANBP6, RRP1, RPS26, DDX21, ATP6V1C1, BCAP31, H2BC12, ARPC4, TAF15, NUDC, GTF3C5, ZNF521, INTS3, ATP5ME, ATR, ZBTB2, RAB1A, MLF2, ACTL6A, KRT6C, RIF1, VPS37B, ZNF280D, EIF2B3,
DNAJB1, NEK9, RRP8, DGAT2L7P, EIF3E, PTGES2, BCCIP, IRS4, STX17, RPL31, SMARCC1, GTF3C6, ATAD3A, AIFM1, RAB2A, S100A8, PLA2G4A, EXOSC1, CCNB1, RBBP4, DDX3X, HNRNPH2, DOCK1, TAF1B, ADRM1,
RAB5A, WBP2, UBE2NL, HSPA6, RCOR2, SEPTIN2, H3-4, VPS18, MOV10, DKC1, HASPIN, PRDX2, VRK1, BCL7C, FRMPD3, LMNA, KRT16, SMN2, STON2, PSMB1, SRM, PHF5A, STAU1, TUFM, NBN,
IPO4, SHROOM3, MSH3, RPS7, SUPV3L1, IGF2BP1, CSNK2A1, AP2M1, SRP68, NARS1, IPCEF1, ATP5F1B, SNX3, SNX1, GAA, ARID5B, APOE, CPSF1, CCT7, DNAJA2, DNAJC10, HYOU1, STIP1, SRSF3, IPO5,
PITPNB, MCM2, GBF1, DDX23, LRCH4, USP8, GATAD1, SYNJ2BP, ANXA3, RBBP5, ZNF121, AGL, MAP4, VASP, SNRNP40, GP1BB, PSME4, CAPZA1, H2BC18, TIMM50, NR2F6, EXOC8, RNF8, MCM5, CAPNS1,
CNN2, RALA, FMN1, RPS13, HDLBP, CDK5, CLTCL1, RB1, VPS4B, CDC23, DNAJC13, RAD21, RSU1, CBFA2T3, IKZF2, FTSJ3, CKB, ARG1, NINL, UCHL3, P4HA1, ARHGAP8, DHX57, AASS, GNAI2,
ATP6V0C, TM9SF1, TSG101, CHERP, PUM1, HSD17B4, ERCC3, DHX9, DECR1, ARL2, H2BC15, MCM4, PKM, CCDC50, AP1B1, SCYL2, G3BP1, PWP2, HNRNPA1L2, ATP5MF, CUL3, XPO6, LDHB, MYC, CSNK1A1L,
RPL19, PYCR1, DHX15, RBM45, NOP2, MAD1L1, PGAM5, H2BC26, GOSR1, BCKDHA, CLPX, PHB2, MGME1, CAPRIN1, KIF2C, RAP1A, WDR5, U2AF1, GAPDH, BET1, NOP56, FERMT1, PWWP2A, PWP1, MTREX,
NOLC1, SSRP1, RPP30, RASL11A, HNRNPA2B1, SAR1A, WDR36, SNF8, ELP1, SMARCAD1, SRP72, SKP1, NFIC, PSMC5, TTN, YBX3, EMD, STX4, VAMP3, ALDH18A1, PPP2R1B, RACK1, ILKAP, CDC27, H1-5,
RPS20, EMSY, CHMP2A, GSK3B, RAF1, ATP5F1C, MAP2K2, XRN2, GOLPH3, RCOR3, SLC25A6, PLOD3, ZMYND8, LARP1, GNAS, RPF2, ATP5MK, SWAP70, PSMD1, SMAD4, RPS15A, TF, CSK, SMC3, STAT1,
WDR6, NONO, NIPSNAP1, SYNE2, HK2, MTA3, PAK4, AHCY, TNPO1, SEC22B, INPPL1, GOLGA2, ANXA6, BBX, PRKAA1, RPL21, PRH2, PDCD10, NUDT16L1, MCRS1, STAG1, HSP90AA1, ALDH1B1, MYH9, NQO1,
LMO7, RPL10, SNUPN, PSMD3, SSR4, ETFA, HSDL2, GMPPA, LSM2, GMPS, DARS1, PRKACA, PCNT, MBD3, SNRNP200, RAB11B, SART1, SHOC2, CDK2, NIBAN2, CDK12, ARL1, ZYX, STBD1, TBC1D4,
TP53, HMGA1, MAPKAP1, TARS2, ZGPAT, YBX1, LIMS1, DGKQ, SMC4, DNTTIP1, EIF3H, SYK, PCBP2, SRSF2, CDYL, VPS4A, H2AC14, YAE1, HNRNPAB, DDX41, PRDX3, HSPA9, PAK1, ACTC1, XRCC6,
RUNX1, CHMP1B, SACM1L, MRPS9, BRIX1, ARHGEF1, TUBB1, SLC16A1, TUBGCP2, FOXK2, SEH1L, NOP58, RAB10, DEK, H1-10, ARHGEF2, DCTN2, PYCR2, XPO1, COPG1, MIDEAS, SRP9, CHTF18, EPB41L5, FOXK1,
CSTF3, RPS9, HBG2, CHD3, LYL1, RAB5B, AKR7A2, RAB9A, FKBP8, MRTO4, FBL, EHD4, YAF2, VAPB, CHAF1A, NR2C2, KRT24, USP7, KRT19, DEPDC7, TUBB2A, HSP90B1, API5, SNAI2, USP9X,
MIF, LUC7L3, UBL4A, UNC80, ATP9A, WASL, KRT75, ATP6V1C2, PSMA7, PTPN11, H2AC25, PTP4A1, ATXN10, LACTB, RAP2B, TUBA1B, ELMO3, CENPV, PLS1, LARP4, PRDX4, PPP2R5E, BSG, IRAK1, GNL2,
H2AC19, SART3, SRRM1, ZNF592, FNBP1L, EIF5A, NELFCD, DUSP3, MAPK8, STARD10, ULK1, SUCLG1, TIAL1, RFC4, ARAP1, HSPA1L, ERGIC3, TUBG1, KIF21A, MAP2K7, RUNX1T1, ANXA1, RBM17, SEC31B, RPS4X,
ARHGEF10L, DNMT1, MAPK1, EPS8, TCOF1, TXNDC5, TRIM27, SAR1B, NUMA1, ALDH3A2, HNRNPDL, PIK3R1, ATP5F1A, NUP50, PSEN1, EIF4ENIF1, CBS, NR2C1, EIF2S1, GABARAP, GTF3C2, RPLP2, USP39, HIRA, SLC3A2,
FKBP4, CTPS1, VAV2, IST1, KDM1A, PSMC2, EEF1D, AFG2B, PABPN1, ASPSCR1, WDFY3, RABL6, DNAJC7, FBXW8, NSMAF, PRKAG1, TPX2, SND1, CANX, AIDA, TECR, TBL2, CSE1L, HNRNPA3, RPL6,
EPS8L3, EPB41L2, VPS25, COPS5, MICOS13, RPS19, HSPE1, GNA14, HNRNPR, MBNL1, SFT2D3, PSIP1, WIZ, KPNA4, PPIH, ECSIT, CUL1, CALR, RPL13, SEC23A, CLIC1, NUP93, GSN, RPS23, PPP4R3A,
TAF1A, UNC45A, CBX8, SNX14, RPL26, DHX33, H2BC9, LRRC47, ATG3, IGHG1, GOPC, COG4, SRP54, ZNF217, STX12, PLOD1, RSL1D1, NEDD4, MATR3, ITSN2, SEC61A1, IPO9, DDX54, H2BC3, CAPG,
POTEE, ANKRD17, PML, PSMD9, ECPAS, NUP155, LIN28B, LIN7C, SNRPB2, AP2A1, DIDO1, ING2, BTAF1, CCNT1, PLEKHA2, PDLIM7, SEPTIN10, EIF4A1, ZNF638, ILF3, PRPF3, MAGED1, SMCHD1, RPS16, GRB2,
EXOC7, GATAD2B, RPA1, BUB3, SLC2A1, CDC42EP1, RNF2, SAP30, SPECC1L, DDX27, EED, CPSF3, ITGA5, ATP6V0D1, MYOF, BCAP29, ARF4, GEMIN4, PGRMC1, ZWILCH, RAB14, FNIP1, MAGED2, CBR3, CHD1L,
RPS11, MEMO1, MED4, TCF4, SUMO1, ESR1, GFAP, XPO5, WAPL, SIN3A, LRRC40, H2BC13, UTP3, STX16, ADAM10, ATP1A1, PAICS, SSBP2, SF3A1, PIK3R2, HAT1, FUS, LGR4, BRD8, SARS1,
DNM2, KLC2, DRG1, CAPN1, KPNA6, EXOSC2, PPIA, PLEKHA7, MRPS34, NUP205, IKZF1, SIGMAR1, HNRNPA0, PRDX1, DDOST, NCAPH, NUDT1, PRKCZ, UBAP2L, PSMD13, ELAVL1, NIPSNAP2, NUP210, SFPQ, EXOSC6,
UBA5, FAR1, EPN1, RPSA, KIF1A, PRPF40A, UBR4, TAF12, SMC2, MSI2, PLIN3, PPM1A, BLM, SEC24A, H3-3A, GDI2, DST, ATP6V1D, G3BP2, PTK2, RSF1, RPN2, UBTF, COPB2, CLTC,
RAB8A, KHSRP, SEPTIN7, KPNA3, NUDCD1, VPS28, STK25, RAB19, MCM3, RALY, DNAH2, SMARCD1, WDR18, TNRC18, ATM, RPLP1, MYBBP1A, DDX52, FASN, RPL17, LAMP1, UBR2, RPL13A, RO60, ZNF283,
FYTTD1, SRSF1, EIF4G2, EIF6, TRRAP, HBA2, TOM1, RPL5, SLC30A9, GSTK1, UPF1, SQOR, SNRPD2, FGD4, YWHAE, TNFAIP8, WDR3, U2AF2, RCC2, GOLIM4, H2AC7, EPPK1, ALG1, H2BC5, KIF5B,
WASF2, PTPN23, ZNF512B, POLR1C, FLNA, ACSM3, TOP2A, GTF3C1, XPO7, GNB2, SUMO2, ARL6IP1, PSMB3, RAD18, NUP133, NAB1, ACIN1, ITGB1, RPL10L, VCL, ZC3HAV1L, ARHGAP35, TUBA4A, EEF1G, FSCN1,
SRI, MTA2, GTF3C3, RAN, PABPC4, TWF1, SEC23B, EEF1E1, DSP, NAPG, DCTN1, YES1, EP300, ZNF552, MDN1, CDC5L, KIF20B, SDHA, TUBA3E, ARID1A, SRPK1, PDS5A, KLC1, RERE, GRIPAP1,
KDELR2, EBNA1BP2, PTPN1, NEDD8, LZTR1, SNX2, DBN1, SMC1A, SMARCB1, KRT10, SRPK2, ITGA4, HSPD1, PFN1, LLGL1, ATRX, SKIL, KRT6A, YTHDF2, IQGAP1, GSTP1, SEC61B, RAB3GAP1, GLA, DDX42,
TRIM33, SPTAN1, HSPA1B, CEPT1, KRT1, H2BC1, MAT2A, SSH1, RPN1, RPS24, ERGIC1, RPL27, PRKCD, TAP1, TUBA1A, POLR2B, RUVBL2, LGALS3BP, RAD50, DDX6, MACF1, PSMD11, TAL1, POLR2H, AP2S1,
SEPTIN9, TOP1, NAT10, STXBP2, RRS1, CD2AP, YWHAZ, RBM28, UTP18, EXOSC9, PPID, HUWE1, NAA38, PRKDC, KRT71, ATG7, TFRC, FIP1L1, UBB, GNAI3, SINHCAF, STAM, NCOR1, ELOC, RING1,
PSMA4, CCN1, MORF4L2, ARID4B, EP400, COPS6, KRT8, EEF1B2, FEN1, BRMS1L, RAPGEF4, EEF2, CAND1, RAE1, RREB1, STT3A, DDX50, PI4KA, RPL32, ERP44, DDX18, DDX17, UBE2N, EWSR1, H1-0,
SNAP23, STARD5, SEPTIN8, SLIT2, SF3B3, NLN, ZBED4, SDCBP, ZMYM2, CNOT1, SNRPC, RAC2, ZNF510, TCF12, TAF9, HMGB2, BRMS1, PSMB2, UPF2, OSBPL8, IGF2BP2, TUBB, SLC25A33, PPT1, IPO13,
ACO2, HNRNPH1, PUM2, HSPBP1, NXF1, COPB1, UBE2M, PFDN6, GCDH, SRSF7, PRDX6, HDAC2, EIF2S2, HNRNPK, H4C6, H2AC6, RAB5C, H2AC1, NAP1L1, IMPDH2, EIF3A, SNX5, PPP6C, NUP214, CCT6A,
PLEKHA5, WDR33, RCBTB1, CPNE3, H2BC21, TSR2, KPNA1, YY1, HIGD1A, NUP37, NACA, SIN3B, AGFG1, KEAP1, BAG4, POLD3, HNRNPU, NIPBL, YWHAG, CHEK1, GULP1, RPS12, EIF3K, ACP1, PLEKHG3,
PPP2R2B, NCBP1, COPS3, PRRC2C, TSR1, RPS6KB2, EPHA2, H2AC20, UBASH3B, PPP1CC, DHX8, RBX1, LRRC59, MPND, HDAC1, ING1, ABCF1, LYPLA2, CDK2AP1, VARS1, SNRPB, CBL, TAP2, DDX46, XPOT,
TUBB6, ABR, PPP2CA, MAPK8IP3, ACAT1, CDK2AP2, RPL4, IDH3A, SHB, KPNB1, TYMS, ANP32B, ZNF827, GNA11, PCBD1, TFAM, NDUFS3, MBD2, APBB1IP, ACTN1, CRKL, CDC73, SNRPE, YEATS4, MAX,
H2AC21, SEC31A, H2AC13, SSBP3, SSBP1, BABAM1, TIMMDC1, CTSA, RANGAP1, STX5, DNAJA3, PPIL1, NUP188, AIMP2, IDH2, FLNC, LGMN, KMT2D, LUC7L2, SMG6, KIF11, INTS13, SOX2, HBG1, HSPA4L,
NACC2, PTPN14, NSUN5, PSMA2, RTN3, ZNF326, HEATR1, PPP6R3, SDHB, RCN2, DNAJA1, STAT3, POLR2A, ATE1, PDCD4, HNRNPUL1, CD8A, CDK4, SLC25A21, MYO15B, TOMM70, UBL5, CADPS2, HIP1, NUF2,
SIRT7, TOMM34, EIF3L, KIFBP, PCBP1, SAP130, SCARB2, DNMT3B, TRMT1L, ANXA2, BCL11B, MAPKAPK3, H2AC4, MPP2, SCFD1, PUF60, IKZF4, SNAP29, NDUFA2, GOSR2, UCK2, ADH5, DNAJB6, CHMP5, MCM7,
MMS19, CDC42, OXSR1, POLE, RPS2, HAX1, MYO6, FARSB, THRAP3, MAPRE1, EXOC2, SRSF11, PRPF19, GRSF1, POGZ, PNP, ATP6V1H, PRP4K, ETV6, CHD8, SNRPF, RNGTT, RHOT1, ACACA, GNL3,
AP3B1, HSPB1, GIGYF2, GSE1, SLC39A7, EXOSC4, TMED10, SLC25A5, NRBP1, PKP3, LARS1, TRAFD1, RPL23, BLOC1S5, SNX13, NDUFA8, HMG20B, GLYR1, PRPF6, SLC25A19, RMND1, MOGS, SCAMP3, RPL36AL, ACTR3,
ALB, RPL18, ATP2A2, GABARAPL2, RPS8, HSP90AA2P, BCLAF1, VPS29, CTTN, BLOC1S6, CTNND1, MTDH, TXLNG, TEFM, CSNK2A2, MYO9A, RPS17, CPSF4, SERBP1, LSM3, RPS25, YWHAQ, URGCP, TJP2, SSR1,
PSMC1, DNM1L, PPP5C, MAIP1, MAD2L1, GTF2B, ALDOA, RAB23, EHMT1, ASS1, SLIRP, USP48, CLTA, CYCS, CTSH, KCNH2, RPL10A, EXOC5, ZNF516, LUZP2, HELLS, TUBGCP3, SLC38A12, PPA1, QKI,
CPSF6, RPL30, UBE2S, PDCD6, COXFA4, BUB1B, SNRPA, SLC7A5, HIP1R, CDC42BPB, BMI1, CDIPT, SF1, RAB3GAP2, EIF2B2, CDK3, CCT5, TOMM22, EEFSEC, GALK1, VIPAS39, MAP2K4, CDK9, MARS1, ALYREF,
DYNC1H1, LDB1, GPC6, SCFD2, VCP, COASY, MKI67, TBC1D15, DDX20, PSMA3, RAB35, ZW10, RANBP17, H2AC12, GNB1, VPS51, AHNAK, SCAP, SDF2L1, CTBP1, RPS3, CCDC148, GPC4, ZNF460, DPM1,
ABCF3, ANAPC1, CCAR1, TRIP13, EDC4, HACL2, H1-2, HADHB, EXOC6, RPL23A, CACYBP, UBC, POLR2E, SUMO3, MTHFD1, HMG20A, FUBP3, DNAJB11, SHPRH, EIF5B, ATG4B, CPSF7, TMEM160, NSMCE3, H1-4,
C8orf33, SNRPA1, CTNNA1, C2orf69, HNRNPC, PHF12, TRMT61A, PRMT1, LRIF1, SRPRB, CHD7, CCDC85C, PSMD2, CTSD, U2SURP, COG3, KBTBD6, HOOK1, RABAC1, CFL1, NAA15, NPM1, PSMD12, HTATSF1, ILF2,
RAB17, NUP85, HSPA4, FUBP1, ANXA4, SF3B2, CNBP, TNRC6B, PRKAB1, ZNF609, MRE11, EIF3I, AP1M2, ANXA7, PDS5B, HDIP1, ANXA11, DDX19B, PARP4, TP53BP2, PPM1G, RPL24, TEX10, HCFC1, TXLNA,
AKAP8L, SRSF9, EXOSC10, HSPA7, GLUD1, SCP2, RBM15, PLEKHF2, CDK1, RCOR1, CIRBP, PABPC1, LGR5, ACTR1A, LYPLA1, KTI12, COPE, DGKK, DDX24, PIK3C2B, RALB, MAPK14, AGK, DIMT1, XPO4,
ORC3, MYL4, ENAH, GNAI1, SETX, GTPBP4, YWHAB, SEPTIN14, GTF3C4, H2BC11, WDR77, RAB7A, ARL8A, NKRF, OSBPL10, RPL26L1, CLN6, VAMP7, VAC14, BCR, PELP1, SGK3, GLRX3, SLC1A5, TUT4,
SEPTIN11, ARCN1, KPNA2, TAGLN2, DDX5, PARP1, TBL1XR1, ABCB7, TRA2A, AKAP8, JAK1, ORC2, CAB39, OLA1, MSH2, PPP2R1A, NUP88, SMAD2, DUT, UNC93B1, CHMP4B, MYO5C, HSPA5, NCOR2, CPNE1,
TUBB2B, AQR, S100A7, PURA, SNRPD3, CISD2, BZW2, BARD1, EIF3D, THOC2, RHOA, PRKAR2A, SMARCA4, SNX4, LGALS1, RHOT2, ATP6V1G1, STOM, BCL11A, LRWD1, KIF27, XRCC5, SMARCE1, RAP1GDS1, RBBP7,
PSMA5, ZC3H4, MARK2, S100A11, MYH14, RPL11, MACROD1, ZFPL1, RPS5, TTK, PSME3, TTC27, BAZ2A, RPL37A, RBMX, CLPP, PSMB6, MRPL19, KDM5A, TRIM24, SF3B4, VDAC1, RPS18, SLC25A10, ATG5,
KRT13, EIF4G3, H2BC17

Gene list: CHD4
chromodomain helicase DNA binding protein 4. The product of this gene belongs to the SNF2/RAD54 helicase family. It represents the main component of the nucleosome remodeling and deacetylase complex and plays an important role in epigenetic transcriptional repression. Patients with dermatomyositis develop antibodies against this protein. Somatic mutations in this gene are associated with serous endometrial tumors. Alternative splicing results in multiple transcript variants encoding different isoforms. [provided by RefSeq, Jul 2014] (NCBI Entrez Gene Database, 1108)
Link: http://www.ncbi.nlm.nih.gov/gene/1108
